# VALVE

Organism: Homo sapiens
Source: Enrichr library ARCHS4 Tissues
Set type: genes most highly and specifically expressed in a cell line or tissue across uniformly processed public RNA-seq samples
Resource: http://amp.pharm.mssm.edu/archs4

Genes (2316):
A2M, A3GALT2, A4GALT, A4GNT, ABCA8, ABCC11, ABHD17AP1, ABHD8, ABI3BP, ABLIM3, ABTB2, ACADL, ACADS, ACAN, ACBD4, ACCS, ACKR1, ACKR3, ACKR4, ACOX2, ACP2, ACP5, ACR, ACSM1, ACSM4,
ACSM5, ACTA2, ACTC1, ACTG2, ACTN2, ACVRL1, ADAM11, ADAM15, ADAM1A, ADAM33, ADAMTS10, ADAMTS14, ADAMTS15, ADAMTS19, ADAMTS2, ADAMTS7, ADAMTS7P1, ADAMTS7P3, ADAMTSL1, ADAMTSL2, ADAMTSL4, ADAP2, ADCY4, ADCY5, ADGRA2,
ADGRD1, ADGRF5, ADH1B, ADIRF, ADORA1, ADORA3, ADPRH, ADRA1B, ADRA2A, ADRA2C, ADRB1, AEBP1, AFAP1L1, AFAP1L2, AGRP, AGT, AHNAK2, AIF1L, AK8, AKR1C1, AKR1C2, ALDH1A2, ALDH1A3, ALDH3A1, ALG1L10P,
ALG1L5P, ALKBH7, ALOX5, ALOX5AP, ALPL, AMDHD2, AMHR2, AMIGO3, AMOTL2, AMTN, ANG, ANGPTL1, ANGPTL2, ANGPTL4, ANGPTL5, ANGPTL7, ANGPTL8, ANKFN1, ANKRD1, ANKRD13B, ANKRD2, ANKRD35, ANKRD53, ANKRD65, ANO1,
ANO2, ANOS1, ANTXR1, ANXA9, AOC3, AOX1, APBB3, APCDD1, APCDD1L, APLN, APLNR, APOA1, APOBEC3H, APOBR, APOD, APOE, APOL3, AQP1, AQP10, AQP2, AQP5, ARHGAP23, ARHGAP24, ARHGAP33, ARHGAP6,
ARHGEF15, ARHGEF17, ARHGEF19, ARHGEF25, ARHGEF35, ARHGEF37, ARHGEF5, ARID5A, ARL2-SNX15, ARL4D, ARMC12, ARR3, ARSI, ARSL, ARSLP1, ART4, ARVCF, ASAP2, ASCL4, ASCL5, ASIP, ASLP1, ASNSP6, ASPDH, ASPN,
ASS1, ASS1P2, ATE1OSP, ATN1, ATOH8, ATP5MC1P3, ATP5PBP5, ATP6V0CP1, ATP6V0CP3, ATP6V0E1P2, ATP6V1B1, ATP6V1G1P2, AVPI1, AVPR2, AXIN2, AZIN2, B3GALT4, B3GNT8, B3GNT9, B4GALNT1, B4GALNT3, B4GALT2, B9D1, BACE2, BAD,
BAHCC1, BAK1P1, BAMBI, BANF1P1, BANF1P4, BATF, BATF2, BBC3, BCAR1, BCL2L12, BCL2L2, BCL3, BCL6B, BCL9L, BDKRB2, BFSP1, BGLAP, BGN, BHLHE41, BIRC7, BLID, BLOC1S5-TXNDC5, BLVRB, BLZF2P, BMP1,
BMP2, BMP4, BMP6, BMPER, BMPR1AP2, BMS1P22, BMS1P3, BMX, BNIP3P30, BOC, BORCS6, BORCS8-MEF2B, BPIFB2, BPIFB4, BRD9P2, BRF2, BRI3P1, BRINP1, BRINP3, BRSK1, BRSK2, BSNDP2, BTC, BTNL2, BUD13P1,
C1GALT1C1L, C1orf94, C1QA, C1QB, C1QBPP2, C1QC, C1QL1, C1QL4, C1QTNF1, C1QTNF2, C1QTNF3, C1QTNF5, C1QTNF7, C1QTNF8, C1R, C1RL, C1S, C2, C2CD4D, C3, C3AR1, C4A, C4B, C4BPAP2, C4B_2,
C6, C7, CA11, CA3, CAB39L, CABLES1, CACNA2D2, CACNA2D4, CACNB1, CADM3, CALCR, CALHM2, CAPN11, CAPN5, CAPN9, CASKIN2, CASP12, CASTOR1, CAV1, CAVIN1, CAVIN3, CBLN1, CBLN3, CBR3, CBX1P1,
CBX7, CCDC102A, CCDC106, CCDC107, CCDC110, CCDC116, CCDC121, CCDC181, CCDC184, CCDC188, CCDC190, CCDC3, CCDC42, CCDC61, CCDC71, CCDC74A, CCDC74B, CCDC8, CCDC80, CCDC89, CCDC9, CCIN, CCL11, CCL13, CCL14,
CCL15-CCL14, CCL17, CCL18, CCL19, CCL2, CCL21, CCL23, CCL26, CCL27, CCL8, CCM2L, CCN1, CCN2, CCN3, CCN4, CCN5, CCND1, CCNO, CCR1, CCR5, CCT4P2, CCT7P1, CCT8L1P, CD14, CD163,
CD163L1, CD209, CD248, CD300C, CD34, CD4, CD40, CD68, CD86, CD9, CD93, CDC14C, CDC37P1, CDC42EP1, CDC42EP2, CDC42EP4, CDC42EP5, CDC50B, CDCA4P4, CDH11, CDH13, CDH19, CDH23, CDH5, CDK18,
CDKN1C, CDKN2A, CDKN2C, CDO1, CDR2L, CEBPD, CEMIP, CEP170B, CEP295NL, CERCAM, CERS1, CES1, CFB, CFD, CFH, CGB7, CGNL1, CGREF1, CH25H, CHAD, CHADL, CHCHD2P11, CHCHD2P2, CHI3L2, CHIT1,
CHPF, CHRD, CHRDL2, CHRNA3, CHST1, CHST3, CHST7, CHSY3, CIDEA, CIDEC, CILP, CILP2, CIMAP1A, CIMAP1B, CIMAP1C, CIMAP3, CITED4, CLCNKB, CLDN23, CLDN5, CLEC10A, CLEC11A, CLEC14A, CLEC3B, CLEC4G,
CLEC4GP1, CLEC5A, CLIC3, CLIC6, CLU, CLUHP6, CMA1, CMKLR1, CMTM5, CNGA4, CNN1, CNOT12, CNRIP1, CNTFR, CNTNAP1, COL10A1, COL11A2, COL12A1, COL13A1, COL14A1, COL15A1, COL16A1, COL18A1, COL1A1, COL1A2,
COL21A1, COL23A1, COL3A1, COL4A1, COL4A2, COL4A3, COL4A4, COL5A1, COL5A2, COL5A3, COL6A1, COL6A2, COL6A3, COL6A4P2, COL6A6, COL8A2, COL9A2, COL9A3, COLEC11, COLGALT2, COLQ, COMP, COPZ2, CORO2B, CORO6,
COX4I2, COX6A2, COX7A1, COXFA4L2, CP, CPA1, CPAMD8, CPLANE2, CPLX1, CPQ, CPXM2, CPZ, CRABP2, CRACR2B, CREB3L1, CRIP1, CRIP2, CRISPLD1, CRLF1, CROCCP4, CRTAC1, CRYAB, CRYBB1, CRYBB3, CRYGN,
CSDC2, CSF1, CSF1R, CSPG4, CSPG4P11, CSPG4P5, CST1, CST2, CST3, CST4, CST6, CT62, CTBP2P7, CTBP2P8, CTF1, CTHRC1, CTIF, CTSF, CTSG, CTSH, CTSK, CTSL, CTSZ, CUEDC1, CX3CL1,
CX3CR1, CXCL12, CXCL2, CXCL9, CXCR3, CYBB, CYBRD1, CYCSP10, CYCSP28, CYCSP34, CYGB, CYP19A1, CYP1B1, CYP21A2, CYP26B1, CYP27A1, CYP2A6, CYP2F2P, CYP2T1P, CYP2T3P, CYP39A1, CYP4F12, CYP4F24P, CYP4X1, CYP4Z1,
CYP51A1P3, CYS1, CYTH3, CYTL1, DAAM2, DAB2, DAB2IP, DACT1, DACT2, DAGLA, DAPK3, DBH, DBNDD2, DCDC2B, DCHS1, DCN, DCST2, DDAH2, DDI1, DDO, DDX39BP1, DEFB1, DEPTOR, DES, DHH,
DHRS3, DIO2, DIO3, DIRAS3, DKK2, DKK3, DKKL1, DLG4, DLL4, DLX3, DLX5, DMP1, DMPK, DNAAF19, DNAJC19P5, DNALI1, DNASE1L1, DND1, DNM1P34, DOK2, DOK4, DOK5, DPCD, DPRXP4, DPT,
DPY19L2P3, DPYSL3, DRC10, DRC11, DRC4, DRD4, DTX3, DUOXA1, DUOXA2, DUSP15, DUSP26, DUSP5P1, DUSP8P1, DUXAP8, DYNLRB2, DYSF, DZIP1L, EBF1, EBF3, EBF4, EBI3, ECM1, ECM2, ECSCR, EDA2R,
EDIL3, EDN1, EEF1DP2, EEF1DP7, EFEMP1, EFEMP2, EFNA1, EFNB1, EFS, EGFL7, EGFLAM, EGR2, EHBP1L1, EHD2, EIF4EBP3, ELN, ELOBP4, ELOVL2, EMCN, EMID1, EMILIN1, EMILIN3, EMP1, ENDOU, ENG,
ENKD1, ENO1P4, ENO4, ENPP7P1, ENPP7P11, ENPP7P4, ENTREP1, ENTREP2, EPAS1, EPB41L2, EPDR1, EPHA2, EPHA3, EPHX1, EPHX3, EPOR, EPS8L2, ERF, ERFE, ERG, ESAM, ESM1, ESPNL, ETNK2, EVA1B,
EVA1C, EVC, EVC2, EVX1, EXOC3L1, EXT1, EXTL1, EYA2, F10, F13A1, F2RL2, F5, F7, FABP3, FABP4, FABP7P1, FAIM2, FAM133A, FAM133CP, FAM13C, FAM163B, FAM167B, FAM180A, FAM187B2P, FAM20A,
FAM20C, FAM228A, FAM229A, FAM27B, FAM3C2P, FAM43B, FAM50B, FAP, FAT4, FATE1, FAXDC2, FBLN1, FBLN2, FBLN5, FBLN7, FBN1, FBXL22, FBXL7, FBXL9P, FBXO2, FCER1G, FCF1P7, FCGBP, FCGR1A, FCGR1BP,
FCGR1CP, FCGR2A, FCGR2B, FCGR2C, FCGR3A, FCGRT, FCN3, FDPSP4, FDXR, FGD5, FGF1, FGF14, FGF18, FGF7, FGFBP2, FGL2, FIBIN, FILIP1L, FKBP10, FKBP7, FLNC, FMO2, FMOD, FN1, FNDC1,
FNDC4, FNDC7, FOLR2, FOSL1P1, FOXC1, FOXC2, FOXD2, FOXD4L1, FOXD4L4, FOXE3, FOXL1, FOXO4, FOXO6, FOXS1, FPR3, FRAS1, FREM1, FRZB, FSCN1, FSCN2, FSHR, FST, FSTL1, FSTL3, FTH1P7,
FTOP1, FXYD1, FYCO1, FZD1, FZD10, FZD2, FZD4, FZD8, FZD9, G0S2, GAA, GAB2, GAL3ST4, GALNT15, GALNT16, GALNT18, GAP43, GAPDHP39, GAPDHS, GARIN1A, GAS1, GAS2L1, GAS6, GAS7, GASK1A,
GATA2, GATA4, GATA5, GATA6, GBGT1, GCK, GCSHP3, GDF1, GDF10, GDF6, GDF7, GDPD3, GEM, GFAP, GFPT2, GFRA1, GFRA2, GFRA3, GGN, GGT5, GGT7, GGTA1P, GGTLC4P, GH1, GIMAP4,
GIMAP5, GIMAP6, GIMAP8, GJA4, GJA5, GJC2, GJD3, GLDN, GLI2, GLI4, GLIS1, GLIS2, GLIS3, GLT8D2, GLTPD2, GLUD2, GNA14, GNA15, GNB3, GNG11, GNG8, GNRH2, GNRHR2P1, GOLGA2P3Y, GOLGA2P8,
GOLGA6L3P, GOLGA6L5P, GOLGA8H, GOLGA8M, GOLGA8Q, GOLGA8VP, GPAA1P1, GPAA1P2, GPAT2, GPBAR1, GPC1, GPC3, GPC4, GPER1, GPHA2, GPR153, GPR162, GPR17, GPR176, GPR34, GPR39, GPR84, GPR88, GPRASP1, GPRC5B,
GPRC5C, GPSM1, GPX3, GRAMD4P8, GRAPL, GRID2IP, GRIFIN, GRIK3, GRIK5, GSC, GSN, GSTM5, GSTT2, GSTT2B, GSX2, GUCA1B, GUSBP6, H1-9P, H2AB1, H2AJ, H2BC12L, H2BP2, H3-7, H3P4, HAAO,
HAND1, HAND2, HAPLN1, HAPLN3, HAS1, HAUS7, HBA1, HBA2, HBB, HCFC1R1, HCG4, HCG4B, HCG4P3, HCG4P5, HCG4P7, HCG9P5, HCK, HDAC11, HDAC1P1, HDAC1P2, HEG1, HEPH, HES1, HES4, HES7,
HEY2, HEYL, HHIPL1, HHIPL2, HIC1, HK3, HLA-DMB, HLA-DRB9, HMCN1, HMCN2, HMGA1P5, HMGB3P7, HMGN1P12, HMGN1P15, HMGN1P24, HMGN1P3, HMGN2P15, HMGN2P20, HMOX1, HMSD, HNRNPA1P76, HNRNPCP7, HNRNPH1P1, HOXB2, HOXB3,
HOXB4, HOXB5, HOXB6, HPD, HPGDS, HPR, HR, HRCT1, HS3ST2, HSD11B1, HSD17B14, HSD17B1P1, HSD3B7, HSF4, HSFX1, HSPA12A, HSPA12B, HSPA6, HSPA7, HSPB1, HSPB2, HSPB6, HSPB7, HSPB8, HSPE1P26,
HSPG2, HTATSF1P2, HTR1A, HTR2A, HTR2B, HTR4, HTRA1, HTRA3, HYAL1, HYAL2, HYDIN2, IBSP, ID1, ID3, ID4, IDUA, IER3, IER5L, IFI27, IFI27L2, IFITM10, IFITM3, IFITM4P, IFITM5, IFT140,
IGF1, IGF2, IGFBP1, IGFBP2, IGFBP3, IGFBP4, IGFBP5, IGFBP6, IGFBP7, IGFN1, IGHA1, IGHA2, IGHG1, IGHG2, IGHG3, IGHG4, IGHGP, IGHV1-18, IGHV1-24, IGHV1-46, IGHV1-69, IGHV1-69-2, IGHV2-5, IGHV2-70, IGHV3-23,
IGHV3-30, IGHV3-33, IGHV4-28, IGHV4-34, IGHV4-39, IGHV4-59, IGHV4-61, IGHV5-51, IGHV6-1, IGKC, IGKV1-16, IGKV1-33, IGKV1D-39, IGKV2-28, IGKV3-11, IGKV3-15, IGKV3-20, IGKV3D-15, IGKV4-1, IGLC1, IGLC2, IGLC3, IGLV1-40, IGLV1-44, IGLV1-47,
IGLV1-51, IGLV2-11, IGLV2-14, IGLV2-23, IGLV2-8, IGLV3-1, IGLV3-10, IGLV3-19, IGLV3-21, IGLV3-25, IGLV6-57, IGSF10, IGSF21, IGSF3, IGSF9B, IL11RA, IL13RA2, IL15RA, IL17D, IL17RE, IL1R1, IL22RA1, IL33, IL34, IL36R,
IL6, IL7, IMPDH1P10, INAFM1, INHA, INHBA, INHBB, INHCAP, INMT, INMT-MINDY4, INO80B, INSL5, INSRR, IQSEC2, IQSEC3, IQSEC3P1, IRAG1, IRF6, IRX3, IRX5, ISLR, ISM1, ISOC2, ITGA10, ITGA11,
ITGA7, ITGA8, ITGA9, ITGAM, ITGB3, ITGB4, ITGB5, ITGBL1, ITIH3, ITIH4, ITIH6, ITLN1, ITLN2, IZUMO1R, JAG1, JAM3, JCAD, JOSD2, JPH2, KANK2, KARS1P2, KAZALD1, KCNC3, KCND1, KCND3,
KCNE5, KCNG2, KCNIP3, KCNJ12, KCNJ8, KCNK15, KCNK17, KCNMA1, KCNQ1, KCNQ4, KCNS1, KCNS3, KCNT2, KCTD15, KDELR3, KIAA0040, KIAA1755, KIF26A, KIF7, KIRREL1, KISS1, KLF15, KLF17P1, KLF2, KLF4,
KLHDC9, KLHL17, KLHL29, KNCN, KNOP1P4, KPNA7, KRABD1, KRT14, KRT16, KRT17, KRT18P26, KRT18P5, KRT18P61, KRT31, KRT74, KRT86, KRT8P13, KRT8P15, KRT8P23, KRT8P26, KRTAP5-1, L1CAM, LAMA2, LAMA3, LAMA4,
LAMB1, LAMB2, LAMC3, LAMP5, LARP6, LBP, LCAT, LCN6, LCN9, LCNL1, LDB2, LDHD, LDLRAD2, LDOC1, LEFTY2, LEP, LGALS1, LGI2, LGI4, LHFPL6, LILRB3, LILRB5, LIMS2, LIMS4, LIN37,
LINC01556, LINGO1, LMCD1, LMF1, LMNA, LMOD1, LNP1, LONRF3, LOX, LOXL1, LOXL3, LPAR1, LPAR5, LRFN4, LRP1, LRP3, LRP5, LRRC15, LRRC17, LRRC25, LRRC32, LRRC3C, LRRC4B, LRRC4C, LRRC66,
LRRC74A, LRRC75B, LRRN4CL, LRRTM1, LSM12P1, LTBP1, LTBP2, LTBP4, LTC4S, LTK, LTO1P1, LUM, LURAP1L, LY6D, LY86, LYNX1, LYPD2, LYVE1, MAB21L1, MAFB, MAFIP, MAFK, MAGEC3, MAGEE2, MAGOH2P,
MAJIN, MAMDC2, MAMSTR, MAOA, MAOB, MAP1LC3A, MAP3K3, MAP3K6, MAPK15, MAPK4, MAPK8IP1, MAPRE3, MARCO, MARK2P9, MARVELD1, MAS1L, MASP1, MATN2, MATN4, MBD6, MBOAT1, MC1R, MCAM, MCCD1P1, MDFI,
MDGA1, MEDAG, MEGF10, MEGF6, MEIS2, MEIS3, MEIS3P1, MEIS3P2, MELTF, MEOX1, MEOX2, MERTK, METRN, METRNL, METTL24, METTL27, MFAP1P1, MFAP2, MFAP4, MFGE8, MFRP, MGARP, MGAT3, MGP, MIA,
MICALL2, MICOS10-NBL1, MID2, MIR1199, MKX, MLF2, MMP11, MMP12, MMP14, MMP19, MMP2, MMP23B, MMP28, MMP9, MMRN2, MNS1, MOB3C, MOCS1, MORN5, MOSPD3, MPEG1, MPG, MPZ, MPZL2, MRAP,
MRC1, MRC2, MRGPRE, MRGPRF, MROH2B, MRPL23, MRPL35P2, MRPL37P1, MS4A14, MS4A15, MS4A4A, MS4A6A, MS4A7, MSC, MST1, MST1R, MSX2, MT-ND3, MT1A, MT1DP, MT1E, MT1JP, MT1L, MT1M, MT1X,
MTARC2, MTCO1P1, MTCO1P55, MTCYBP21, MTMR11, MTMR9LP, MTND1P3, MTND3P10, MTND5P1, MTND5P12, MTND6P21, MTND6P5, MTSS2, MUC1, MUC6, MUSTN1, MXRA5, MXRA5Y, MXRA8, MYH1, MYH11, MYH13, MYH4, MYL2, MYL3,
MYL9, MYO15B, MYO1D, MYO7A, MYOC, MYOCD, MYOZ1, MYOZ2, MYPOP, MYRIP, MYZAP, NAALADL1, NAB2, NACAD, NAGLU, NANOGP5, NAT14, NAT2, NBL1, NCF1B, NCF1C, NCF4, NCOR1P1, NDP, NDRG1,
NDRG2, NDUFA3P4, NDUFAF4P3, NDUFB1P2, NDUFB8P2, NDUFB9P1, NES, NEURL1B, NEURL2, NEUROG3, NEXN, NFATC1, NFATC4, NFIC, NFIX, NFKBIL1, NGEF, NGF, NGFR, NHERF2, NHLRC1, NHLRC4, NIBAN2, NID1, NID2,
NKAPL, NKD2, NKX2-5, NLGN2, NLGN4X, NLRX1, NMBR, NME3, NNMT, NOL3, NOS3, NOTCH3, NPDC1, NPPC, NPR1, NPR2, NPTX2, NPY1R, NPY2R, NPY5R, NR1D1, NR2F2, NRBF2P2, NRG2, NRGN,
NRXN2, NSG1, NSRP1P1, NT5C1A, NT5E, NTM, NTN1, NTN5, NTRK2, NUBP1, NUDT19P5, NUDT4B, NUDT4P2, NUP210P3, NUPR1, NUTF2P6, NUTM2A, NUTM2B, NUTM2G, NXF3, NXPH3, NYAP1, NYNRIN, OCA2, ODAD3,
ODAD4, OGN, OLFM5P, OLFML1, OLFML2B, OLFML3, OMD, OR10A2, OR10D1P, OR13E1P, OR1L3, OR1L4, OR1L8, OR2A13P, OR2A20P, OR2A7, OR2AO1P, OR51J1, OR52B6, OR52N4, OR5BT1P, OR6L1P, OR6L2P, OR7E126P, OR7E12P,
OR7E2P, OR7M1P, OR8T1P, ORMDL3, OSBPL5, OSCP1, OSR1, OSR2, OTC, OXCT2, OXCT2P1, OXER1, OXT, P2RX6, P2RY6, P3H3, P4HA3, PABPC5, PACSIN3, PALD1, PALM2AKAP2, PALM3, PALMD, PAMR1, PAPPA,
PARD3B, PARM1, PARP10, PARP3, PAWRP1, PAX7, PAX8, PCBP4, PCDH1, PCDH10, PCDH12, PCDHA2, PCDHA3, PCDHAC2, PCDHB10, PCDHB12, PCDHB14, PCDHB15, PCDHB17P, PCDHB18P, PCDHB3, PCDHB4, PCDHB5, PCDHB6, PCDHB7,
PCDHB8, PCDHGA11, PCDHGA12, PCDHGA2, PCDHGA3, PCDHGA4, PCDHGA5, PCDHGA7, PCDHGA9, PCDHGB1, PCDHGB2, PCDHGB3, PCDHGB5, PCDHGB7, PCDHGC3, PCDHGC4, PCDHGC5, PCGF2, PCOLCE, PCOLCE2, PCSK4, PDCD1LG2, PDCL3P6, PDE1A, PDE2A,
PDE3A, PDE4A, PDGFB, PDGFD, PDGFRA, PDGFRB, PDGFRL, PDIA2, PDLIM1, PDLIM3, PDLIM4, PDLIM7, PDZD4, PDZK1P1, PDZRN3, PDZRN4, PEAR1, PEBP4, PEX11G, PFDN6, PFN1P3, PFN1P4, PFN1P6, PFN1P8, PGA4,
PGAM2, PGAP3, PGF, PGM5, PGM5P4, PGR, PHB1P19, PHETA2, PHLDA2, PHLDA3, PHLDB1, PHYHIP, PI16, PI3, PID1, PIGCP1, PILRA, PIRT, PIWIL4, PKD1P1, PKDCC, PKHD1L1, PKIG, PKMP3, PKN3,
PKNOX2, PKP1, PLA1A, PLA2G2A, PLA2G5, PLAAT5, PLAC9, PLAT, PLAU, PLB1, PLBD1, PLCD1, PLCXD3, PLD2, PLEKHA4, PLEKHA6, PLEKHB1, PLEKHF1, PLEKHG5, PLEKHO2, PLIN1, PLIN4, PLPP1, PLPP3, PLPP7,
PLPPR2, PLSCR4, PLTP, PLVAP, PLXDC1, PLXNA2, PLXNA4, PLXNB3, PLXND1, PM20D1, PMP22, PNMA8B, PNMT, PNPLA7, PODN, PODNL1, PODXL, POFUT2, POGLUT2, POLR2KP1, POM121L1P, POM121L6P, POM121L9P, POPDC2, POSTN,
POU2AF3, POU5F1P3, POU5F1P5, POU5F1P6, PPDPF, PPFIBP2, PPIC, PPP1R14A, PPP1R1B, PPP1R26P1, PPP1R36, PPP1R3C, PPP2R5B, PRADC1P1, PRAF2, PRCD, PRDM16, PRDM8, PRELID1P3, PRELP, PRG4, PRICKLE2, PRIMA1, PRKAG3, PRKD1,
PRKG1, PROCR, PROS1, PRPH, PRR12, PRR15, PRR16, PRR25, PRR34, PRRT1, PRRT4, PRRX1, PRRX2, PRSS35, PRSS36, PRSS42P, PRSS46P, PRSS50, PRTFDC1, PRX, PSD, PSORS1C1, PSORS1C2, PTCHD3P2, PTGDR,
PTGDS, PTGER1, PTGFR, PTGFRN, PTGIR, PTGIS, PTGS1, PTH1R, PTHLH, PTMS, PTN, PTPN21, PTPRB, PTPRS, PTPRU, PVRIG2P, PXDC1, PXDN, PXDNL, PYDC1, RAB11FIP5, RAB20, RAB23, RAB3IL1, RAB43,
RAB5CP1, RADIL, RAET1G, RAI2, RAMP1, RAMP2, RAMP3, RANBP3L, RANP8, RAP2CP1, RAPGEF3, RAPSN, RARB, RARG, RARRES1, RARRES2, RARRES2P4, RASIP1, RASL11A, RASL11B, RASL12, RASSF4, RBM17P4, RBMX2P3, RBMXP4,
RCAN2, RCN3, RCVRN, RELL1, REM1, RERG, RFLNA, RFX1, RGL1, RGL3, RGN, RGS11, RGS3, RHBDF1, RHOBTB2, RHOC, RHOD, RHOJ, RHOT1P2, RIBC1, RIMS4, RING1, RIPK4, RIPPLY1, RNASE1,
RNASE13, RNASE4, RNASE6, RNF112, RNF126P1, ROBO3, ROBO4, ROM1, ROR2, RPEP3, RPEP4, RPL12P28, RPL14P1, RPL17P17, RPL21P44, RPL22P19, RPL23AP1, RPL23AP32, RPL23AP42, RPL23AP86, RPL24P4, RPL36P4, RPL37, RPL38, RPL7L1P9,
RPLP2P1, RPP25, RPRML, RPS14P4, RPS20P20, RPS20P33, RPS26P21, RPS2P41, RPSAP70, RRAD, RRAS, RRBP1, RRM2P2, RSPO1, RSPO2, RSPO4, RSU1P3, RTEL1-TNFRSF6B, RTKN, RTL1, RTL3, RTL5, RTL8B, RTL9, RTN4RL1,
RUSC2, RXRG, RYKP1, RYR1, S100A1, S100A13, S100A16, S100A3, S100A4, S100A9, S100B, SALL3, SAP30, SCARA3, SCARA5, SCARF2, SCG2, SCGB2B3P, SCN10A, SCN1B, SCN4A, SCN4B, SCOCP1, SCUBE2, SCX,
SDC2, SDC3, SDHCP2, SDR42E2, SEC14L2, SEC16B, SECTM1, SELE, SELENBP1, SELENOM, SELENOP, SELP, SEMA3B, SEMA3F, SEMA3G, SEMA6C, SEPTIN4, SEPTIN5, SEPTIN8, SERBP1P3, SERP2, SERPINA3, SERPINA5, SERPINE1, SERPINF1,
SERPINF2, SERPING1, SERPINH1, SERTAD4, SF3A2, SFRP1, SFRP2, SFRP4, SFRP5, SFXN3, SGCA, SGCD, SGCE, SH3BGR, SH3GL1P3, SH3RF2, SH3RF3, SH3TC1, SHB, SHC2, SHISA3, SHISA4, SHISAL1, SHROOM4, SIGLEC1,
SIGLEC22P, SIGLEC9, SIRPAP1, SIX2, SIX5, SKI, SKOR1, SLAMF8, SLC10A3, SLC12A4, SLC15A3, SLC16A11, SLC16A6P1, SLC16A8, SLC1A7, SLC22A17, SLC22A3, SLC24A3, SLC26A10P, SLC27A3, SLC28A1, SLC29A3, SLC2A4RG, SLC2A9, SLC35E1P1,
SLC39A2, SLC45A1, SLC47A1P1, SLC49A3, SLC4A9, SLC51B, SLC5A9, SLC66A1LP, SLC68A2P, SLC6A1, SLC6A3, SLC6A4, SLC6A9, SLC7A4, SLC9A9, SLCO2A1, SLCO2B1, SLIT2, SLIT3, SLN, SLPI, SLURP1, SMAD6, SMAD7, SMARCE1P5,
SMIM10, SMIM10L2B, SMIM11, SMO, SMOC1, SMOC2, SMTN, SMTNL2, SNAI1, SNAI2, SNCG, SNED1, SNRPCP11, SNRPGP17, SNTA1, SNURF, SNX12, SNX18P12, SNX18P13, SNX18P23, SNX18P26, SNX21, SNX33, SNX7, SOBP,
SOCS5P2, SOD3, SORBS1, SORBS3, SOST, SOX10, SOX15, SOX17, SOX18, SOX30, SOX8, SP6, SP7, SPA17P1, SPACA5, SPARC, SPARCL1, SPATA18, SPATA20, SPATA25, SPDYE18, SPEG, SPESP1, SPHK1, SPI1,
SPINK5, SPOCK3, SPON1, SPON2, SPP1, SPR, SPRY1, SPRY4, SPRYD3, SPSB1, SPSB2, SPTBN4, SPTLC1P1, SRGAP2D, SRPX, SRPX2, SRRM3, SRSF9P1, SSC5D, SSH3, SSPN, SSTR5, ST13P15, ST3GAL4, ST6GALNAC1,
ST6GALNAC2, ST6GALNAC4P1, STAB1, STAC3, STARD13, STBD1, STEAP1, STEAP3, STK32A, STUM, SUGCT, SULF1, SULT6B1, SUPT20HL1, SUSD2, SUSD5, SVEP1, SYBU, SYCE1, SYCE1L, SYDE1, SYNDIG1, SYNDIG1L, SYNGAP1, SYNM,
SYNPO, SYT8, TAGLN, TAMALIN, TAS1R1, TAS2R5, TAX1BP3, TBKBP1, TBX15, TBX18, TBX2, TBX20, TBX22, TCAF1P1, TCEA1P2, TCEA3, TCEAL2, TCEAL3, TCEAL5, TCEAL6, TCF21, TCHH, TCIM, TCN2, TDRD10,
TEAD2, TEAD3, TEAD4, TECTA, TEF, TEK, TEKT3, TEKT4, TEKT4P2, TENT5B, TEX26, TF, TFPI2, TFPT, TGFB1I1, TGFB2, TGFB3, TGFBI, TGIF2P1, TGM2, THA1P, THBD, THBS2, THBS3, THBS4,
THEM5, THEM7P, THSD1, THSD7B, THY1, TIE1, TIMD4, TIMP1, TIMP3, TIMP4, TINAGL1, TLE1P1, TLE2, TLE6, TLX1, TM4SF1, TM6SF2, TMED10P2, TMEM100, TMEM108, TMEM120A, TMEM132C, TMEM132E, TMEM150A, TMEM176A,
TMEM176B, TMEM187, TMEM198, TMEM198B, TMEM200B, TMEM204, TMEM221, TMEM233, TMEM234, TMEM240, TMEM252, TMEM255B, TMEM256, TMEM256-PLSCR3, TMEM37, TMEM54, TMEM59L, TMEM86A, TMEM95, TMIGD3, TMOD1, TMPRSS11CP, TMPRSS9, TMX2-CTNND1, TNC,
TNFAIP6, TNFRSF11B, TNFRSF12A, TNFRSF8, TNFSF12, TNFSF13, TNK1, TNN, TNNC1, TNNC2, TNS1, TNS2, TNXA, TNXB, TOMM7, TOP1P1, TP53TG3, TP53TG3C, TP53TG3D, TP53TG3E, TPBG, TPBGL, TPM2, TPPP, TPPP3,
TPSAB1, TPSB2, TPSD1, TRABD2B, TRADD, TRARG1, TRDN, TREH, TREM1, TREM2, TREX2, TRIL, TRIM17, TRIM26BP, TRIM29, TRIM47, TRIM50, TRIM63, TRIM74, TRIP10, TRIP6, TRL-AAG2-3, TRPC2, TRPM2, TRPV2,
TRPV4, TSGA10IP, TSHR, TSHZ2, TSHZ3, TSKS, TSPAN11, TSPAN12, TSPAN15, TSPAN18, TSPAN4, TSPAN8, TSPAN9, TSPYL6, TSSK4, TTC36, TTC4P1, TTYH2, TUBAL3, TUBAP4, TUBB8P1, TUBG1P, TUBG2, TUSC1, TWIST1,
TWIST2, TYROBP, UBE2Q2P16, UBTD1, UBXN10, UCMA, UFSP1, ULBP2, UNC5B, UNC5C, UNC93B1, UNC93B2, UNC93B4, UPF3AP3, UQCC5, URAHP, USP35, VAMP1, VAMP5, VASN, VAT1L, VCAM1, VEGFB, VEGFD, VILL,
VIPR1, VIT, VMO1, VN1R20P, VSIG10L, VSIG4, VSIG8, VSTM5, VTN, VWA1, VWF, VWFP1, WBP1LP2, WFDC10B, WFIKKN2, WIF1, WLS, WNT11, WNT2, WNT9A, WSCD2, XCL1, XCL2, XG, XPNPEP2,
YBX1P4, YES1P1, YPEL4, YTHDF1P1, ZBTB12, ZBTB12BP, ZBTB16, ZBTB22, ZBTB45, ZBTB45P1, ZBTB45P2, ZBTB47, ZBTB7B, ZBTB7C, ZCCHC24, ZDHHC1, ZDHHC11B, ZDHHC8, ZMYND15, ZNF205, ZNF214, ZNF358, ZNF423, ZNF444P1, ZNF469,
ZNF503, ZNF524, ZNF541, ZNF575, ZNF580, ZNF587P1, ZNF676, ZNF703, ZNF768, ZNF837, ZNF839P1, ZNF853, ZNF865, ZNHIT2, ZSCAN1, ZSWIM5P2
